autosomal dominant intellectual developmental disorder 11
Homo sapiens, Alliance of Genome Resources disease annotations

An autosomal dominant intellectual developmental disorder that has material basis in an autosomal dominant mutation of the EPB41L1 gene on chromosome 20q11.23.

Identifier: DOID:0070041
Synonyms: autosomal dominant mental retardation 11; autosomal dominant non-syndromic intellectual disability 11; chromosome 20q11-q12 deletion syndrome; EPB41L1-RELATED CONDITION; INTELLECTUAL DISABILITY, AUTOSOMAL DOMINANT 11; MRD11
Parent terms: is a autosomal dominant intellectual developmental disorder
Evidence codes: IAGP association of genotype and phenotype

Associated genes (1):
- EPB41L1 (erythrocyte membrane protein band 4.1 like 1): implicated, IAGP
